# SLC6A5

Organism: Homo sapiens
Source: miEAA, miRTarBase mature

microRNAs (12):
hsa-miR-664b-3p hsa-miR-4662a-3p hsa-miR-1272 hsa-miR-5011-5p hsa-miR-1277-5p hsa-miR-4711-5p hsa-miR-7112-3p hsa-miR-1322 hsa-miR-579-3p hsa-miR-194-5p hsa-miR-4803 hsa-miR-190a-3p
